Left atrial enlargement
Homo sapiens, Human Phenotype Ontology gene annotations

Increase in size of the left atrium.

Identifier: HP:0031295
Synonyms: Enlarged heart left atrium
Parent terms: is a Abnormal left atrium morphology

Genes with this phenotype in their diseases (30):
- NPPA (natriuretic peptide A): atrial fibrillation, familial, 6 (OMIM:612201, 7/11)
- TLL1 (tolloid like 1): Atrial septal defect, ostium primum type (ORPHA:99106, occasional)
- NUP155 (nucleoporin 155): atrial fibrillation, familial, 15 (OMIM:615770, 1/5)
- BANF1 (barrier to autointegration nuclear assembly factor 1): Nestor-Guillermo progeria syndrome (OMIM:614008, 1/2)
- KIF20A (kinesin family member 20A): Familial isolated restrictive cardiomyopathy (ORPHA:75249, frequent)
- NEXN (nexilin F-actin binding protein): autosomal recessive dilated cardiomyopathy 2M (OMIM:621261, 1/1)
- FOCAD (focadhesin): liver disease, severe congenital (OMIM:619991, 1/14)
- LDB3 (LIM domain binding 3): cardiomyopathy, dilated, 2l (OMIM:621237, 2/2)
- HYAL2 (hyaluronidase 2): Muggenthaler-Chowdhury-Chioza syndrome (OMIM:621063, 1/1)
- LMOD2 (leiomodin 2): cardiomyopathy, dilated, 2G (OMIM:619897, 1/1)
- MYH7 (myosin heavy chain 7): MYH7-related skeletal myopathy (OMIM:160500, 1/1)
- TRIM63 (tripartite motif containing 63): hypertrophic cardiomyopathy 31 (OMIM:621270, 1/1)
- SCN5A (sodium voltage-gated channel alpha subunit 5): familial atrial fibrillation 10 (OMIM:614022, 1/2)
- ALPK3 (alpha kinase 3): cardiomyopathy, familial hypertrophic 27 (OMIM:618052, 2/2)
- TNNT2 (troponin T2, cardiac type): Familial isolated restrictive cardiomyopathy (ORPHA:75249, frequent)
- PLD1 (phospholipase D1): cardiac valvular defect, developmental (OMIM:212093, 2/6)
- CORIN (corin, serine peptidase): atrial hypertrophic cardiomyopathy 30 (OMIM:620734, 2/2)
- FLNC (filamin C): Familial isolated restrictive cardiomyopathy (ORPHA:75249, frequent); hypertrophic cardiomyopathy 26 (OMIM:617047, 3/18)
- SGO1 (shugoshin 1): chronic atrial and intestinal dysrhythmia (OMIM:616201, 8/17)
- EMD (emerin): dilated cardiomyopathy 3C (OMIM:301163, 8/8)
- MYPN (myopalladin): Familial isolated restrictive cardiomyopathy (ORPHA:75249, frequent)
- MYL3 (myosin light chain 3): hypertrophic cardiomyopathy 8 (OMIM:608751, 1/2)
- TNNI3 (troponin I3, cardiac type): cardiomyopathy, familial restrictive, 1 (OMIM:115210, 3/9); Familial isolated restrictive cardiomyopathy (ORPHA:75249, frequent)
- NRAP (nebulin related anchoring protein): dilated cardiomopathy 2N (OMIM:621595, 2/2)
- GYS1 (glycogen synthase 1): glycogen storage disease due to muscle and heart glycogen synthase deficiency (OMIM:611556, 2/2)
- NAA10 (N-alpha-acetyltransferase 10, NatA catalytic subunit): Ogden syndrome (OMIM:300855, 1/8)
- FHL1 (four and a half LIM domains 1): Uruguay faciocardiomusculoskeletal syndrome (OMIM:300280, 1/3)
- MYL2 (myosin light chain 2): myopathy, myofibrillar, 12, infantile-onset, with cardiomyopathy (OMIM:619424, 1/1)
- SCN1B (sodium voltage-gated channel beta subunit 1): atrial fibrillation, familial, 13 (OMIM:615377, 1/2)
- FHOD3 (formin homology 2 domain containing 3): cardiomyopathy, familial hypertrophic, 28 (OMIM:619402, 19/39)
